Transcription factor: ZNF418 (zinc finger protein 418)
Species: Homo sapiens
Database: ChEA3 tissue library, muscle
Content: genes co-expressed with the factor in samples of this tissue

Co-expressed genes (300):
ZNF606 GAB1 DOP1A PTBP2 BMPR1A RAPGEF2 ARHGAP5 FBXO38 ERBB4 LRBA ZMYM2 SYDE2 MPDZ STRN FOCAD MGA ZNF436 ZNF776 PROX1 NBEA ZBTB37 XPO4 AASS ALPK2 CAMK2D
CEP192 BRWD1 HEATR5B LMBR1 EPM2AIP1 PPP1R9A FILIP1 ARID2 ZNF134 LCORL RBM12B PPP6R3 ZNF254 TMEM245 ATAD2B TNIK ZFP30 MPHOSPH9 ZNF197 ZNF292 ZNF638 ERCC6L2 ALMS1 ATF7IP DMXL1
MYLK3 ZNF644 RBFOX2 ZNF417 ZDBF2 DENND5B LRP6 ZNF780B ZNF154 ATE1 LNPEP ZDHHC21 HELZ ZFYVE16 VPS8 ZNF772 WDR33 MED12L ACVR2B EXOC6B STOX2 TTBK2 PHIP CTNNA3 USP34
GCNT2 VPS54 MAGI1 MYO9A PCCA PANK3 KIDINS220 DDX6 KMT5B MALT1 FAM135A CCNT2 LCOR BPTF TET2 VEZT STRBP SLK FGD6 SLC8A1 ZNF148 ESRRG RICTOR HIPK3 ARFGEF2
POMK SENP6 BIRC6 EPB41L5 HDAC9 RP11-33B1.1 PPP1R12A ZNF805 ZNF594 DIP2B USP28 FREM2 BAZ2B KANSL1L PDLIM5 USP46 SENP5 DZIP3 ZNF84 FPGT-TNNI3K NCOA2 CCDC141 LONP2 EFCAB13 MLLT10
NBAS MLH3 PIAS1 ATRX PBX1 ZNF510 TBL1XR1 ZBTB34 KIF21A CRYBG3 POU2F1 MTMR9 INTS2 DICER1 ZNF33B ZNF649 SEPSECS ZNF544 CDK8 FZD3 NSD1 NHLRC2 ZNF235 ITSN2 LRRTM3
PWWP3B RNF19A LRRC37A15P KRABD2 GUCY1A1 KDM4C SCAF8 GARNL3 ANKRD17 BARD1 MARK1 ZNF518B RRP8 TRIM33 ZNF248 KIAA1958 SNAPC3 MARCHF7 ERBIN TMEM65 ELF2 ZNF808 BTRC RANBP17 NEBL
ALS2 GAPVD1 LRIG2 IRGQ RUNX1T1 PPM1K OPA1 ZNF875 KLHL3 SPG11 RYR2 GUCY1A2 DGKH ZBTB10 RP11-849F2.7 KDM5A RC3H2 BLTP1 PHF3 RANBP6 SMAD4 CPLANE1 ARHGAP42 GPATCH2L ZNF43
C1GALT1P1 KDM6A RASAL2 RALGAPA1 UBR1 HMBOX1 SLMAP TOGARAM1 ADGRL3 GCOM1 NAA25 PSMD10P1 QKI ZNF652 HACE1 REST SCAF11 PIKFYVE RP11-491H9.3 BMP5 RAB3IP CELF1 SETX ZNF514 ZNF160
DMD CACNB2 KDM3B CSRNP3 PCM1 BDP1 ZNF44 OSBPL9 DYRK1A RPL17P19 ST3GAL6 ZNF543 PARD3 ZNF451 CHD6 ZNF614 CDK13 RALGAPA1P1 G3BP2 FANCM ZNF91 SCAI KLHL24 CHD9 VPS45
LNPK CHD7 ZNF814 NF1 MYOZ2 NIPBL UBXN2B DCP2 TAS2R30 ZFX ARHGEF9 DAAM1 EPHA7 ZNF320 RNF150 TBX20 CEP97 EPS15 BRD10 ZMYM4 LTN1 SP4 ZNF227 ZNF587B SSBP2
SENP7 SACS ZNF704 GPRIN3 ZNF491 PGM5 ABLIM1 PIAS2 FBXO21 PHF20L1 PKP2 AC080125.1 EPHA4 ZNF121 ARFGEF1 RGPD6 PCDHAC1 RP11-176H8.1 ANKRD26 SOCS6 ZNF189 ZNF407 ZNF790 NSD3 DYRK2
